Organism: Drosophila melanogaster
Source: Alliance of Genome Resources disease annotations
Evidence codes: IEA electronic annotation

Associated genes (4):
- btl (breathless): implicated via orthology, IEA based on FGFR3 (Hsa)
- htl (heartless): implicated via orthology, IEA based on FGFR3 (Hsa)
- Ras85D (Ras oncogene at 85D): implicated via orthology, IEA based on HRAS (Hsa), NRAS (Hsa)
- niki (nimA-like kinase): implicated via orthology, IEA based on NEK9 (Hsa)

Disease: epidermal nevus
A skin disease characterized by localized epidermal thickening with hyperpigmentation that develops at or shortly after birth.
Identifier: DOID:0111162
Synonyms: epidermal naevus; nonepidermolytic keratinocytic nevus
Parent terms: is a skin disease; is a Nevus
